MSN_216, allen brain
Homo sapiens, Human Reference Atlas ASCT+B tables

Located in: brain
Organ: allen brain
References: Siletti, Kimberly et al. 2022. "Transcriptomic diversity of cell types across the adult human brain." bioRxiv. https://doi.org/10.1101/2022.10.12.511898; https://doi.org/10.1101/2022.10.12.511898

Gene markers (5):
- CTC-340A15.2
- DRD2 (dopamine receptor D2)
- EYA2 (EYA transcriptional coactivator and phosphatase 2)
- PENK (proenkephalin)
- RP11-97F8.2
